oscillatory cAMP signaling
Dictyostelium discoideum, Gene Ontology annotations

Fluctuation in the extracellular cAMP levels due to the alternate activation of adenylate cyclase, which produces cAMP, and phosphodiesterase, which degrades it. Occurs in Dictyostelium during early sorocarp development. Oscillation in signaling result is directional chemotaxis of cells towards the center of the aggregate.

Identifier: GO:0140676
Synonyms: cAMP relay
Parent terms: is a cell-cell signaling
Aspect: biological process
Evidence codes: IDA direct assay; IMP mutant phenotype

Genes annotated directly (13):
- erkB (ERK subfamily protein kinase): involved in, IDA PMID:15131307
- hbx5-1 (homeodomain containing protein): acts upstream of or within, IMP PMID:39672161
- hbx5-2 (homeodomain containing protein): acts upstream of or within, IMP PMID:39672161
- DDB_G0270098 (PB1 domain-containing protein): acts upstream of or within, IMP PMID:41725323
- ubpA (UBP-type zinc finger-containing protein): acts upstream of or within, IMP PMID:9786928
- DDB_G0292036 (hypothetical protein): involved in, IMP PMID:23576747
- cafA (hypothetical protein): involved in, IDA (part of aggregation involved in sorocarp development) PMID:37921687
- carA-2 (G-protein-coupled receptor): involved in, IDA (part of aggregation involved in sorocarp development; part of DDANAT:0000004) PMID:37921687
- corA (WD-40 repeat-containing protein): acts upstream of or within, IMP PMID:24403600
- DDB_G0275179 (adenosine deaminase-related growth factor): acts upstream of or within, IMP PMID:41406008
- carA-1 (G-protein-coupled receptor): involved in, IDA (part of aggregation involved in sorocarp development; part of DDANAT:0000004) PMID:37921687
- rac1A (Rho GTPase): involved in, IDA (directly regulates GTPase binding) PMID:39652619
- pkaC (PKA family protein kinase): involved in, IDA (has input 3',5'-cyclic AMP) PMID:9843585
